Aequorea victoria: curated Gene Ontology annotations
Source: UniProt-GOA
Evidence codes: TAS traceable author statement

bioluminescence (biological process, GO:0008218)
- GFP (Green fluorescent protein): involved in, TAS PMID:8137953

generation of precursor metabolites and energy (biological process, GO:0006091)
- GFP: involved in, TAS PMID:8137953
